Organism: Homo sapiens
Source: LncTarD

Positively regulated targets (1):
- WNT3A (Wnt family member 3A): Hepatoblastoma, ceRNA(miR-23a-5p), cancer progression(+); PMID 34539877

Negatively regulated targets (2):
- TRADD (TNFRSF1A associated via death domain): Endothelial dysfunction, inflammatory response(-);apoptosis process(-); PMID 32007500
- GSTP1 (glutathione S-transferase pi 1): Hepatocellular carcinoma, epigenetic regulation, cell proliferation(+);cell cycle(+);cell migration(+);cell invasion(+); PMID 33898523

Regulator (lncRNA or gene): SNHG9 (small nucleolar RNA host gene 9)
